# PMC7772531-mmc1.xlsx-DOWN U138 CPT-Focal Adhesion

Organism: Homo sapiens
Source: Enrichr library Rummagene signatures
Set type: gene sets mined from supplementary tables of open-access papers
Resource: https://rummagene.com/

Labelled down (15):
- PDGFRB (platelet derived growth factor receptor beta)
- PDGFRA (platelet derived growth factor receptor alpha)
- ARHGAP35 (Rho GTPase activating protein 35)
- VEGFA (vascular endothelial growth factor A)
- PTK2 (protein tyrosine kinase 2)
- ITGA2 (integrin subunit alpha 2)
- FYN (FYN proto-oncogene, Src family tyrosine kinase)
- PRKCA (protein kinase C alpha)
- EGF (epidermal growth factor)
- VEGFC (vascular endothelial growth factor C)
- LAMA5 (laminin subunit alpha 5)
- LAMA4 (laminin subunit alpha 4)
- HGF (hepatocyte growth factor)
- LAMC1 (laminin subunit gamma 1)
- DOCK1 (dedicator of cytokinesis 1)

Study: PMC7772531
